G protein-coupled amine receptor activity
Homo sapiens, Gene Ontology annotations

Combining with an extracellular amine and transmitting the signal across the membrane by activating an associated G-protein; promotes the exchange of GDP for GTP on the alpha subunit of a heterotrimeric G-protein complex.

Identifier: GO:0008227
Synonyms: amine receptor activity, G-protein coupled; G-protein coupled amine receptor activity
Parent terms: is a G protein-coupled receptor activity
Child terms with annotated genes: trace-amine receptor activity (8); adrenergic receptor activity (11); histamine receptor activity (6); G protein-coupled serotonin receptor activity (13); G protein-coupled acetylcholine receptor activity (5)
Aspect: molecular function
Evidence codes: IEA electronic annotation

Genes annotated directly (1):
- TAAR1 (trace amine associated receptor 1): enables, IEA

Further genes annotated to more specific terms (40):
ADRA2C, TAAR3P, TAAR8, HTR6, CHRM4, ADRA1B, TAAR6, HTR4, HTR1A, HTR2B, ADRA2A, TAAR9, ADRA1D, ADRA1A, HRH4, DRD4, HRH2, ADRB2, CHRM1, ADRB3, ZNF219, TAAR5, ADRA2B, HTR7, HTR5A,
HTR2A, HTR1F, HTR2C, ADRB1, GPR88, HTR1B, HRH3, HRH1, TAAR2, OR5AN1, HTR1E, CHRM5, CHRM3, CHRM2, HTR1D
